Relations of Homo sapiens MUS81 in curated interaction databases, through Pathway Commons

MUS81 interacts with BRCA1 (IntAct/BioGRID) [PMID 29656893]; CALM1 (BioGRID) [PMID 33961781]; CALM2 (BioGRID) [PMID 33961781]; CALM3 (BioGRID) [PMID 33961781]; CALML3 (BioGRID) [PMID 33961781]; CDK2 (BioGRID) [PMID 33961781]; CHEK2 (BioGRID/HPRD) [PMID 11741546]; CSNK2A1 (BioGRID) [PMID 29850896]; DCAF1 (IntAct/BioGRID) [PMID 24412650, 27354282]; DCAF4 (BioGRID) [PMID 30945288]; DCLRE1B (BioGRID) [PMID 23189151]; DDB1 (IntAct/BioGRID) [PMID 24412650, 27354282]; DIS3 (IntAct/BioGRID) [PMID 28514442, 33961781]; DOT1L (BioGRID) [PMID 35850772]; EME1 (IntAct/DIP/BioGRID/HPRD) [PMID 12686547, 12721304, 14617801, 17289582, 18413719, 19017809 and 12 more]; EME2 (IntAct/BioGRID) [PMID 17289582]; ERCC1 (IntAct/BioGRID) [PMID 24412650, 25538220, 28514442]; ERCC4 (IntAct/BioGRID) [PMID 24412650, 28514442, 33961781]; FAM9B (BioGRID) [PMID 33961781]; FBXL5 (BioGRID) [PMID 24035498]; FEN1 (IntAct) [PMID 22551069]; FTL (BioGRID) [PMID 33961781]; GNA13 (BioGRID) [PMID 33961781]; H2BC10 (IntAct/BioGRID) [PMID 25281560]; H2BC4 (IntAct/BioGRID) [PMID 25281560].
MUS81 interacts with H2BC6 (IntAct/BioGRID) [PMID 25281560]; H2BC7 (IntAct/BioGRID) [PMID 25281560]; H2BC8 (IntAct/BioGRID) [PMID 25281560]; H4C1 (BioGRID) [PMID 30804502]; H4C11 (BioGRID) [PMID 30804502]; H4C12 (BioGRID) [PMID 30804502]; H4C13 (BioGRID) [PMID 30804502]; H4C14 (BioGRID) [PMID 30804502]; H4C15 (BioGRID) [PMID 30804502]; H4C16 (BioGRID) [PMID 30804502]; H4C2 (BioGRID) [PMID 30804502]; H4C3 (BioGRID) [PMID 30804502]; H4C4 (BioGRID) [PMID 30804502]; H4C5 (BioGRID) [PMID 30804502]; H4C6 (BioGRID) [PMID 30804502]; H4C8 (BioGRID) [PMID 30804502]; H4C9 (BioGRID) [PMID 30804502]; HERC2 (BioGRID) [PMID 25476789]; HNRNPU (IntAct/BioGRID) [PMID 26496610]; MAGEB2 (BioGRID) [PMID 33961781]; MAP2K2 (BioGRID) [PMID 33961781]; MEN1 (BioGRID) [PMID 35850772]; NPM1 (IntAct/BioGRID) [PMID 26496610]; OASL (BioGRID) [PMID 33961781]; PIAS3 (BioGRID) [PMID 28318385].
MUS81 interacts with PLK1 (BioGRID) [PMID 21962513]; PRKCA (BioGRID) [PMID 33961781]; PTPN11 (BioGRID) [PMID 33961781]; RARA (BioGRID) [PMID 26496610]; RBM14 (BioGRID) [PMID 33961781]; RECQL5 (BioGRID) [PMID 28575661]; RIGI (BioGRID) [PMID 32513696]; RIOK1 (BioGRID) [PMID 21081503]; RPL10 (IntAct/BioGRID) [PMID 26496610]; RPL27A (BioGRID) [PMID 33961781]; RRAS2 (BioGRID) [PMID 33961781]; S100A2 (BioGRID) [PMID 33961781]; SLX1A (IntAct/BioGRID/HPRD) [PMID 19595721, 19596235, 19596236]; SLX1B (IntAct/BioGRID/HPRD) [PMID 19595721, 19596235, 19596236]; SLX4 (IntAct/BioGRID/HPRD) [PMID 19595721, 19596235, 19596236, 21240275, 21516116, 22902628 and 16 more]; SLX4IP (BioGRID) [PMID 31495888]; SORT1 (IntAct/BioGRID) [PMID 26496610]; SUMO2 (BioGRID) [PMID 19394292, 25533185]; TERF2 (BioGRID) [PMID 19363487]; TOP3B (BioGRID) [PMID 35748872]; TP53BP1 (IntAct/BioGRID) [PMID 29656893]; UHRF1 (BioGRID) [PMID 25818288]; VAMP3 (BioGRID) [PMID 33961781]; WEE1 (BioGRID) [PMID 21859861]; ZRANB1 (BioGRID) [PMID 35944360].
MUS81 is affected by magnesium(2+) (IntAct) [PMID 14681455, 17289582, 18413719, 24733841].
MUS81 is in a complex with CDS1 (CORUM) [PMID 11741546]; EME1 (IntAct) [PMID 14681455, 18413719, 24733841]; EME2 (IntAct) [PMID 14681455, 17289582].